Sus philippensis: curated Gene Ontology annotations
Source: UniProt-GOA
Evidence codes: ISS sequence or structural similarity

mitochondrial inner membrane (cellular component, GO:0005743)
- MT-CYB (Cytochrome b): located in, ISS
